GO term: selenium compound metabolic process
Species: Macaca mulatta
Database: Gene Ontology annotations
Description: The chemical reactions and pathways involving compounds that contain selenium, such as selenocysteine.
Identifier: GO:0001887
Synonyms: selenium compound metabolism; selenium metabolic process; selenium metabolism
Parent terms: is a metabolic process
Aspect: biological process
Evidence codes: IEA electronic annotation

Genes annotated directly: involved in, IEA (7):
CTH, EEFSEC, PSTK, SARS1, SECISBP2, SEPSECS, TXNRD1
